Phenotype: abnormal operant conditioning behavior
Species: Rattus norvegicus
Database: Rat Genome Database, Mammalian Phenotype annotations
Description: anomaly in the operant conditioning system refers to abnormalities in scheduled controlled behavior; behavioral assessment occurs in an automated chamber where responses are reinforced with food
Identifier: MP:0002803
Synonyms: abnormal operant conditioning behaviour; operant conditional abnormalities
Parent terms: is a abnormal associative learning

Genes whose perturbation gives this phenotype (2):
- Fmr1 (fragile X messenger ribonucleoprotein 1): PMID:30877790
- Shank2 (SH3 and multiple ankyrin repeat domains 2): PMID:29970986
